Organism: Homo sapiens
Source: miEAA, GO Annotations indirect mature

microRNAs (24):
hsa-miR-5584-3p hsa-miR-544a hsa-miR-210-3p hsa-miR-6894-3p hsa-miR-539-5p hsa-miR-570-3p hsa-miR-100-5p hsa-miR-6514-3p hsa-miR-577 hsa-miR-6797-3p hsa-miR-6076 hsa-miR-4662a-3p hsa-miR-155-5p hsa-miR-1914-5p hsa-miR-484 hsa-miR-136-5p hsa-miR-4482-3p hsa-miR-3168 hsa-miR-331-3p hsa-miR-6874-3p hsa-miR-200c-3p hsa-miR-148b-5p hsa-miR-6811-3p hsa-miR-6771-3p

microRNA set: negative regulation of store-operated calcium channel activity (GO:1901340)
